inflammatory response (GO:0006954)
Drosophila melanogaster, FlyEnrichr library GO Biological Process GeneRIF Predicted zscore

Set type: genes predicted for the term from their co-expression with genes already linked to it

Genes (43):
Axn BRWD3 Cap-D2 Chro cnk cno Dcr-1 DIP2 dom east enok fra gig Ino80 jing jumu kis kug kuz Mi-2 Mgtor Nup153 ph-d pod1 Polr2A
psq pyd pzg RasGAP1 Rme-8 robo2 Rok sdk Sos Spc105R spen Spt6 Taf1 Tollo Top2 mTor trr Wnt5
